UUGGAUU
Arabidopsis thaliana, miEAA, miRBase Seed family mature

microRNAs (3):
ath-miR159b-3p, ath-miR159c, ath-miR159a
